Organism: Gallus gallus
Source: Gene Ontology annotations
Aspect: biological process
Evidence codes: IBA biological aspect of ancestor

Genes annotated directly (1):
- PFDN5 (prefoldin subunit 5): involved in, IBA

GO term: RNA polymerase I assembly
The aggregation, arrangement and bonding together of a set of components to form the eukaryotic RNA polymerase I complex.
Identifier: GO:1990113
Synonyms: DNA-directed RNA polymerase I complex assembly; RNA Polymerase I complex assembly
Parent terms: is a protein-containing complex assembly
